TNR
Homo sapiens, miEAA, miRTarBase mature

microRNAs (16):
- hsa-miR-1250-3p
- hsa-miR-1257
- hsa-miR-145-5p
- hsa-miR-3145-5p
- hsa-miR-3667-3p
- hsa-miR-4455
- hsa-miR-4666b
- hsa-miR-508-5p
- hsa-miR-509-3p
- hsa-miR-5195-3p
- hsa-miR-574-5p
- hsa-miR-580-5p
- hsa-miR-6734-3p
- hsa-miR-6818-5p
- hsa-miR-6830-3p
- hsa-miR-6867-5p
